# tryptophan transport

Organism: Homo sapiens
Source: Gene Ontology annotations
Aspect: biological process
Evidence codes: IDA direct assay; IEA electronic annotation; ISS sequence or structural similarity

The directed movement of tryptophan, 2-amino-3-(1H-indol-3-yl)propanoic acid, into, out of or within a cell, or between cells, by means of some agent such as a transporter or pore.

Genes annotated directly (7):
- ACE2 (angiotensin converting enzyme 2): involved in, IEA
- SLC16A10 (solute carrier family 16 member 10): involved in, IEA
- SLC36A4 (solute carrier family 36 member 4): involved in, IDA PMID:21097500
- SLC3A2 (solute carrier family 3 member 2): involved in, IDA PMID:10574970; IDA PMID:11557028; IDA PMID:11564694; ISS; 1 more
- SLC7A5 (solute carrier family 7 member 5): involved in, IDA PMID:10049700; IDA PMID:10574970; IDA PMID:11557028; IDA PMID:11564694; 1 more
- SLC7A8 (solute carrier family 7 member 8): involved in, ISS (part of choroid plexus epithelial cell); IEA
- SLCO3A1 (solute carrier organic anion transporter family member 3A1): involved in, IDA PMID:39206635

Identifier: GO:0015827
Parent terms: is a amino acid transport; is a aromatic amino acid transport
Child terms with annotated genes: L-tryptophan transmembrane transport (2)
